# SAGA complex

Organism: Homo sapiens
Source: HGNC gene groups

References: PMID:22426530.

Members (17):
ATXN7, ATXN7L3, ENY2, KAT2A, KAT2B, SGF29, SUPT20H, SUPT3H, SUPT7L, TADA1, TADA2B, TADA3, TAF10, TAF12, TAF6L, TRRAP, USP22

Identifier: HGNC group 1059
